GO term: protein-glutamate O-methyltransferase activity
Species: Macaca mulatta
Database: Gene Ontology annotations
Description: Catalysis of the reaction: S-adenosyl-L-methionine + protein L-glutamate = S-adenosyl-L-homocysteine + protein L-glutamate 5-methyl ester; this reaction is the methylation of peptidyl-L-glutamate to form peptidyl-L-glutamate 5-methyl ester.
Identifier: GO:0008983
Synonyms: protein glutamate O-methylase activity; protein glutamate O-methyltransferase activity
Parent terms: is a S-adenosylmethionine-dependent methyltransferase activity; is a protein carboxyl O-methyltransferase activity
Aspect: molecular function
Evidence codes: IEA electronic annotation

Genes annotated directly (1):
- F7BNB2: enables, IEA
